Chromosome Instability Syndromes
Homo sapiens, DisGeNET, all sources

UMLS: C1563697
Class: Disease or Syndrome

Score 0.3 or more (2):
WRN, PNKP

Score below 0.1, mostly text-mined (4):
- ATR (ATR checkpoint kinase)
- BLM (BLM RecQ like helicase)
- MEN1 (menin 1)
- TP53 (tumor protein p53)
